Disease: focal segmental glomerulosclerosis 7
Species: Homo sapiens
Database: Alliance of Genome Resources disease annotations
Description: A focal segmental glomerulosclerosis that has material basis in an autosomal dominant mutation of the PAX2 gene on chromosome 10q24.31.
Identifier: DOID:0111132
Synonyms: FSGS7
Parent terms: is a autosomal dominant disease; is a focal segmental glomerulosclerosis
Evidence codes: IAGP association of genotype and phenotype

Associated genes (1):
- PAX2 (paired box 2): implicated, IAGP
